Relations of Homo sapiens POLR1A in curated interaction databases, through Pathway Commons

POLR1A interacts with AGO1 (IntAct) [PMID 17932509]; ARRB1 (IntAct/BioGRID) [PMID 17620599]; ARRB2 (IntAct/BioGRID) [PMID 17620599]; ASB7 (IntAct/BioGRID) [PMID 28514442]; ATG16L1 (BioGRID) [PMID 30196744]; BARD1 (IntAct) [PMID 10477523]; BCCIP (BioGRID) [PMID 35831314]; BIRC3 (BioGRID) [PMID 30948266]; BRCA1 (BioGRID) [PMID 27589844]; BRD4 (BioGRID) [PMID 32416067]; CAPZB (BioGRID) [PMID 35271311]; CCDC8 (BioGRID) [PMID 24711643]; CD6 (BioGRID) [PMID 33961781]; CDH5 (IntAct/BioGRID) [PMID 28514442]; CDK7 (IntAct/BioGRID) [PMID 29568061]; CIT (BioGRID) [PMID 31586073]; CLTA (IntAct/BioGRID) [PMID 30021884]; COPA (BioGRID) [PMID 35831314]; COPB2 (BioGRID) [PMID 35831314]; COPE (BioGRID) [PMID 35831314]; CRCP (BioGRID) [PMID 24981860]; CRYBB3 (BioGRID) [PMID 33961781]; CSNK2A1 (IntAct/BioGRID) [PMID 26399832, 32707033]; CSNK2A2 (IntAct/BioGRID) [PMID 32707033]; CSTF1 (IntAct) [PMID 10477523].
POLR1A interacts with CUL1 (BioGRID) [PMID 35831314]; DBNL (BioGRID) [PMID 35831314]; DDRGK1 (BioGRID) [PMID 32807901]; DIAPH2 (IntAct/BioGRID) [PMID 26496610]; DNAAF10 (IntAct/BioGRID) [PMID 24981860, 26496610]; DOT1L (BioGRID) [PMID 35850772]; DYDC2 (IntAct/BioGRID) [PMID 32296183]; ECD (BioGRID) [PMID 28561026]; EEF1A1 (BioGRID) [PMID 26344197]; EEF1A2 (BioGRID) [PMID 26344197]; ENO1 (BioGRID) [PMID 22658674]; ERBB2 (IntAct) [PMID 21555369]; ERCC6 (BioGRID) [PMID 20541997, 23667505]; ESR1 (IntAct/BioGRID) [PMID 31527615]; ESR2 (BioGRID) [PMID 29509190]; FAXC (BioGRID) [PMID 33961781]; FBL (IntAct/BioGRID) [PMID 29568061]; FBLN5 (BioGRID) [PMID 33961781]; FBXW11 (BioGRID) [PMID 25515538, 35831314]; FBXW7 (BioGRID) [PMID 33658012]; GABARAP (IntAct) [PMID 20562859]; GFOD1 (BioGRID) [PMID 26186194]; GPN1 (IntAct/BioGRID) [PMID 26496610, 33961781]; GPN3 (IntAct/BioGRID) [PMID 26186194, 28514442, 33961781]; H2AC4 (BioGRID) [PMID 27248496].
POLR1A interacts with H2AC8 (BioGRID) [PMID 27248496]; H2BC3 (BioGRID) [PMID 27248496]; H4C1 (BioGRID) [PMID 27248496]; H4C11 (BioGRID) [PMID 27248496]; H4C12 (BioGRID) [PMID 27248496]; H4C13 (BioGRID) [PMID 27248496]; H4C14 (BioGRID) [PMID 27248496]; H4C15 (BioGRID) [PMID 27248496]; H4C16 (BioGRID) [PMID 27248496]; H4C2 (BioGRID) [PMID 27248496]; H4C3 (BioGRID) [PMID 27248496]; H4C4 (BioGRID) [PMID 27248496]; H4C5 (BioGRID) [PMID 27248496]; H4C6 (BioGRID) [PMID 27248496]; H4C8 (BioGRID) [PMID 27248496]; H4C9 (BioGRID) [PMID 27248496]; HNF1A (BIND) [PMID 14988562]; HNRNPL (BioGRID) [PMID 28611215]; HSP90B1 (BioGRID) [PMID 35831314]; IKBKB (BioGRID) [PMID 35831314]; INO80 (BioGRID) [PMID 22939629]; IQGAP2 (BioGRID) [PMID 35831314]; KAT2B (BioGRID) [PMID 23667505]; KBTBD8 (BioGRID) [PMID 26399832]; KPNA2 (BioGRID) [PMID 35831314].
POLR1A interacts with L1TD1 (IntAct/BioGRID) [PMID 26496610]; LGALS13 (IntAct/BioGRID) [PMID 28514442]; LGR4 (BioGRID) [PMID 24639526]; LMBR1L (BioGRID) [PMID 31073040]; LRPPRC (BioGRID) [PMID 35831314]; LYN (BioGRID) [PMID 36736316]; MAD2L2 (BioGRID) [PMID 30154076]; MAPK6 (IntAct/BioGRID) [PMID 26972000]; MDC1 (DIP) [PMID 25064736]; MEOX2 (BioGRID) [PMID 32296183]; MOV10 (BioGRID) [PMID 22658674]; MTIF2 (BioGRID) [PMID 35831314]; MYBBP1A (BioGRID) [PMID 22147730, 22586326]; MYC (BioGRID) [PMID 29467282]; MYZAP (BioGRID) [PMID 24981860]; NBN (IntAct/DIP) [PMID 25064736]; NCKAP5L (IntAct/BioGRID) [PMID 26496610]; NFKB1 (BioGRID) [PMID 35831314]; NFKB2 (BioGRID) [PMID 35831314]; NFKBIB (IntAct/DIP/BioGRID) [PMID 14743216, 35831314]; NHSL3 (IntAct/BioGRID) [PMID 26496610]; NOLC1 (BioGRID) [PMID 10567578, 26399832]; NOP58 (BioGRID) [PMID 26399832]; NR2C2 (BioGRID) [PMID 30463901]; NRP1 (BioGRID) [PMID 34709727].
POLR1A interacts with NUPR1 (BioGRID) [PMID 32780723]; NXF1 (BioGRID) [PMID 22658674]; OBSL1 (BioGRID) [PMID 31343991]; PARP1 (BioGRID) [PMID 35013556]; PDRG1 (IntAct/BioGRID) [PMID 24981860, 26496610]; PFDN2 (IntAct/BioGRID) [PMID 24981860, 26496610]; PFDN6 (IntAct/BioGRID) [PMID 24981860, 26496610]; PIH1D1 (IntAct/BioGRID) [PMID 24981860, 26186194, 26496610, 28514442, 33961781]; PLCH1 (BioGRID) [PMID 35831314]; PLEKHA4 (BioGRID) [PMID 31091453]; POLR1B (IntAct/DIP/BioGRID) [PMID 16514417, 19214185, 22939629, 24207024, 24981860, 25064736 and 6 more]; POLR1C (IntAct/BioGRID) [PMID 19214185, 22939629, 24981860, 26344197, 26496610, 28514442 and 3 more]; POLR1D (IntAct/BioGRID) [PMID 19214185, 22939629, 24981860, 26344197, 26496610, 33961781 and 2 more]; POLR1E (IntAct/BioGRID) [PMID 15226435, 19214185, 24207024, 24981860, 26496610, 34079125 and 3 more]; POLR1F (IntAct/BioGRID) [PMID 26186194, 26344197, 26496610, 28514442, 33961781]; POLR1G (IntAct/DIP/BioGRID) [PMID 15226435, 19214185, 24981860, 25064736, 26496610, 34079125 and 2 more]; POLR1H (IntAct/BioGRID) [PMID 24981860, 26496610, 33961781, 36271492]; POLR2A (BioGRID) [PMID 24981860]; POLR2B (BioGRID) [PMID 24981860, 26344197]; POLR2C (BioGRID) [PMID 24981860]; POLR2D (BioGRID) [PMID 24981860]; POLR2E (IntAct/BioGRID) [PMID 19214185, 22939629, 24981860, 26344197, 26496610, 28514442 and 3 more]; POLR2F (IntAct/BioGRID) [PMID 24981860, 26344197, 26496610, 33961781, 35271311, 36271492]; POLR2G (BioGRID) [PMID 24981860]; POLR2H (IntAct/BioGRID) [PMID 19214185, 22939629, 24981860, 26344197, 26496610, 35271311 and 2 more].
POLR1A interacts with POLR2I (BioGRID) [PMID 24981860]; POLR2J (BioGRID) [PMID 24981860]; POLR2K (IntAct/BioGRID) [PMID 24981860, 26496610, 35271311, 36271492]; POLR2L (IntAct/BioGRID) [PMID 19214185, 24981860, 26344197, 33961781, 36271492]; POLR2M (BioGRID) [PMID 24981860]; POLR3A (BioGRID) [PMID 22939629, 24981860, 26344197]; POLR3B (BioGRID) [PMID 24981860, 26344197]; POLR3C (BioGRID) [PMID 26344197]; POLR3D (BioGRID) [PMID 24981860]; POLR3E (BioGRID) [PMID 24981860]; POLR3H (BioGRID) [PMID 24981860]; POLR3K (BioGRID) [PMID 24981860]; PTEN (BioGRID) [PMID 31685992]; RARA (IntAct) [PMID 25303530]; RECQL5 (BioGRID) [PMID 27502483]; REL (IntAct/BioGRID) [PMID 25416956, 35831314]; RELA (BioGRID) [PMID 35831314]; RMC1 (IntAct/BioGRID) [PMID 33144569]; RNF2 (BioGRID) [PMID 24457600]; RPAP2 (BioGRID) [PMID 24981860]; RPAP3 (IntAct/BioGRID) [PMID 17643375, 24981860, 26496610, 33961781]; RPL10A (BioGRID) [PMID 26344197]; RPL9 (BioGRID) [PMID 26344197]; RPL9P7 (BioGRID) [PMID 26344197]; RPL9P8 (BioGRID) [PMID 26344197].
POLR1A interacts with RPRD1A (BioGRID) [PMID 24981860]; RPRD1B (BioGRID) [PMID 24981860]; RPRD2 (BioGRID) [PMID 24981860]; RPS5 (BioGRID) [PMID 26344197]; RRN3 (BIND/IntAct/BioGRID) [PMID 11250903, 12393749, 19214185, 26496610, 33961781]; RUVBL1 (IntAct/BioGRID) [PMID 26496610]; RUVBL2 (IntAct/BioGRID) [PMID 26496610]; SCARNA22 (BioGRID) [PMID 22751105]; SCP2 (BioGRID) [PMID 26186194]; SHMT2 (BioGRID) [PMID 22658674]; SHPRH (BioGRID) [PMID 28400511]; SIRT6 (BioGRID) [PMID 34244565]; SIRT7 (BioGRID) [PMID 16618798, 22147730, 22586326, 24207024]; SKAP1 (IntAct/BioGRID) [PMID 26186194, 28514442, 33961781]; SKP1 (BioGRID) [PMID 35831314]; SKP2 (BioGRID) [PMID 36372232]; SLFN11 (BioGRID) [PMID 33536335]; SMARCA5 (BioGRID) [PMID 22147730, 22586326]; SMC1A (BioGRID) [PMID 35831314]; SMC3 (BioGRID) [PMID 35831314]; SNX21 (IntAct/BioGRID) [PMID 28514442]; SRC (BioGRID) [PMID 36736316]; SSRP1 (IntAct/BioGRID) [PMID 19214185]; STAU1 (BioGRID) [PMID 30948266, 36232890]; SUPT16H (IntAct/BioGRID) [PMID 19214185].
POLR1A interacts with SUPT6H (IntAct/BioGRID) [PMID 26496610]; TAF13 (BioGRID) [PMID 17643375]; TAF1B (IntAct/BioGRID) [PMID 26496610]; TAF1C (IntAct/BioGRID) [PMID 26496610]; TAF1D (IntAct/BioGRID) [PMID 19615732]; TCF4 (IntAct/BioGRID) [PMID 25416956]; TCOF1 (DIP/BioGRID) [PMID 25064736, 26399832]; TEC (BioGRID) [PMID 36736316]; TENT5A (IntAct/BioGRID) [PMID 28514442]; TEX19 (BioGRID) [PMID 33961781]; TRADD (IntAct/BioGRID) [PMID 30561431]; TRIM10 (BioGRID) [PMID 33961781]; TRIM28 (BioGRID) [PMID 29955894]; TRIM52 (BioGRID) [PMID 33961781]; TRIM67 (BioGRID) [PMID 36215168]; TRIP10 (BioGRID) [PMID 26344197]; UBTF (BioGRID) [PMID 22147730, 22586326, 28400511]; URI1 (IntAct/BioGRID) [PMID 24981860, 26496610, 27780869, 28561026]; USP11 (IntAct/BioGRID) [PMID 19615732, 33567341]; UXT (IntAct/BioGRID) [PMID 24981860, 28514442, 33961781]; VIRMA (BioGRID) [PMID 29507755]; VTA1 (BioGRID) [PMID 35831314]; WDR76 (BioGRID) [PMID 27248496, 31353912]; XIAP (BioGRID) [PMID 35831314]; YES1 (BioGRID) [PMID 36736316].
POLR1A interacts with ZRANB1 (BioGRID) [PMID 35944360].
POLR1A is affected by zinc(2+) (IntAct) [PMID 14681455, 23150253, 34887565].
POLR1A is in a complex with CHUK (CORUM) [PMID 14743216]; CUL1 (CORUM) [PMID 14743216]; FBXW11 (CORUM) [PMID 14743216]; IKBKB (CORUM) [PMID 14743216]; IKBKG (CORUM) [PMID 14743216]; IQGAP2 (CORUM) [PMID 14743216]; KPNA2 (CORUM) [PMID 14743216]; LRPPRC (CORUM) [PMID 14743216]; MCC (CORUM) [PMID 14743216]; MTIF2 (CORUM) [PMID 14743216]; NFKB1 (CORUM) [PMID 14743216]; NFKB2 (CORUM) [PMID 14743216]; NFKBIB (CORUM) [PMID 14743216]; PDCD2 (CORUM) [PMID 14743216]; POLR1B (IntAct/CORUM) [PMID 14681455, 14743216, 23150253, 34887565]; POLR1C (IntAct) [PMID 14681455, 23150253, 34887565]; POLR1D (IntAct/CORUM) [PMID 14681455, 14743216, 23150253, 34887565]; POLR1E (IntAct/CORUM) [PMID 14681455, 14743216, 23150253, 34887565]; POLR1F (IntAct) [PMID 14681455, 23150253, 34887565]; POLR1G (IntAct/CORUM) [PMID 14681455, 14743216, 23150253, 34887565]; POLR1H (IntAct) [PMID 14681455, 23150253, 34887565]; POLR2E (IntAct) [PMID 14681455, 23150253, 34887565]; POLR2F (IntAct) [PMID 14681455, 23150253, 34887565]; POLR2H (IntAct/CORUM) [PMID 14681455, 14743216, 23150253, 34887565]; POLR2K (IntAct) [PMID 14681455, 23150253, 34887565].
POLR1A is in a complex with POLR2L (IntAct/CORUM) [PMID 14681455, 14743216, 23150253, 34887565]; RASAL2 (CORUM) [PMID 14743216]; REL (CORUM) [PMID 14743216]; RELA (CORUM) [PMID 14743216]; SKP1 (CORUM) [PMID 14743216].